Organism: Homo sapiens
Source: miEAA, miRWalk GO mature

microRNAs (16):
- hsa-miR-130b-3p
- hsa-miR-197-3p
- hsa-miR-19b-3p
- hsa-miR-210-3p
- hsa-miR-24-3p
- hsa-miR-26b-5p
- hsa-miR-34a-5p
- hsa-miR-34b-5p
- hsa-miR-34c-5p
- hsa-miR-449a
- hsa-miR-613
- hsa-miR-615-3p
- hsa-miR-629-5p
- hsa-miR-7-5p
- hsa-miR-765
- hsa-miR-766-3p

microRNA set: GO0045723 positive regulation of fatty acid biosynthetic process
